Organism: Homo sapiens
Source: Harmonizome dataset HuGE Navigator Gene-Phenotype Associations
Set type: phenotype
Association: gene-phenotype associations by automated GWAS curation
Measurement: genetic association by text-mining

Genes (64):
HTR6, PAH, PDE4B, GABRG3, PRL, SOD2, HTR2A, ARRB2, ANKK1, ADRA1A, COMT, ADRA2A, NOS1, GPX1, SLC6A4, ALDH9A1, GPHN, APOE, GNB3, OPRM1, MTNR1B, SLC6A11, LRRK2, ESR1, GSTM1,
DRD4, GSK3B, CYP2D6, RGS2, BDNF, NR4A1, PRLR, GRIN2B, AKT1, DRD1, CYP1A2, GSTP1, ABCB1, GABRB2, CYP17A1, NQO1, DRD2, GSTT1, GRIN2A, DRD3, TPH1, HTR3A, ABAT, GABRA3, SLC6A3,
ACE, CYP3A5, RGS9, HSPG2, NOS3, GFRA2, MTNR1A, MAOA, GABRA4, CYP3A4, GLI2, DPP6, MAOB, HTR2C

Gene list: Dyskinesia, Drug-Induced
